N-acetylgalactosamine-6-sulfatase activity
Danio rerio, Gene Ontology annotations

Catalysis of the hydrolysis of the 6-sulfate groups of the N-acetyl-D-galactosamine 6-sulfate units of chondroitin sulfate and of the D-galactose 6-sulfate units of keratan sulfate.

Identifier: GO:0043890
Synonyms: acetylgalactosamine 6-sulfatase activity; galactose-6-sulfate sulfatase activity; N-acetyl-D-galactosamine-6-sulfate 6-sulfohydrolase activity; N-acetylgalactosamine 6-sulfatase activity; N-acetylgalactosamine-6-sulfate sulfatase activity
Parent terms: is a sulfuric ester hydrolase activity
Aspect: molecular function
Evidence codes: IEA electronic annotation

Genes annotated directly (1):
- galns (galactosamine (N-acetyl)-6-sulfatase): enables, IEA
